Organism: Mus musculus
Source: miEAA, miRTarBase mature

microRNAs (2):
mmu-miR-19b-3p mmu-miR-34b-5p

microRNA set: Rab21
